# glycerol channel activity

Organism: Aspergillus nidulans FGSC A4
Source: Gene Ontology annotations
Aspect: molecular function
Evidence codes: IBA biological aspect of ancestor

Enables the energy-independent facilitated diffusion of glycerol through a transmembrane aqueous pore or channel.

Genes annotated directly: enables, IBA (4):
ANIA_00830 ANIA_02822 ANIA_03915 ANIA_07618

Identifier: GO:0015254
Parent terms: is a glycerol transmembrane transporter activity; is a channel activity
